# Otamixaban

Organism: Homo sapiens
Source: DSigDB
Evidence: text mining of abstracts

Genes named with it (1):
- F9 (coagulation factor IX): PMID 23100275, 20964458, 21838659, 22680641, 21950643
